Set: hsa-miR-618
Species: Homo sapiens
Database: Harmonizome dataset MiRTarBase microRNA Targets
Description: microRNA 618. microRNAs (miRNAs) are short (20-24 nt) non-coding RNAs that are involved in post-transcriptional regulation of gene expression in multicellular organisms by affecting both the stability and translation of mRNAs. miRNAs are transcribed by RNA polymerase II as part of capped and polyadenylated primary transcripts (pri-miRNAs) that can be either protein-coding or non-coding. The primary transcript is cleaved by the Drosha ribonuclease III enzyme to produce an approximately 70-nt stem-loop precursor miRNA (pre-miRNA), which is further cleaved by the cytoplasmic Dicer ribonuclease to generate the mature miRNA and antisense miRNA star (miRNA*) products. The mature miRNA is incorporated into a RNA-induced silencing complex (RISC), which recognizes target mRNAs through imperfect base pairing with the miRNA and most commonly results in translational inhibition or destabilization of the target mRNA. The RefSeq represents the predicted microRNA stem-loop. [provided by RefSeq, Sep 2009] (NCBI Entrez Gene Database, 693203)
Link: http://mirtarbase.mbc.nctu.edu.tw/php/detail.php?mirtid=MIRT039601
Set type: microRNA
Association: target gene-microRNA associations from low-throughput or high-throughput microRNA targeting studies
Measurement: association by data aggregation

Genes (1):
FCSK
